GO term: rRNA (guanosine-2'-O-ribose)-methyltransferase activity
Species: Drosophila melanogaster
Database: Gene Ontology annotations
Description: Catalysis of the reaction: S-adenosyl-L-methionine + rRNA = S-adenosyl-L-homocysteine + rRNA containing 2'-O-methylguanosine.
Identifier: GO:0070039
Synonyms: rRNA (guanosine-2'-O-)-methyltransferase activity
Parent terms: is a rRNA (guanine) methyltransferase activity; is a RNA 2'-O-methyltransferase activity
Aspect: molecular function
Evidence codes: ISS sequence or structural similarity

Genes annotated directly (1):
- CG14100 (uncharacterized protein): enables, ISS
